Organism: Homo sapiens
Source: miEAA, miRTarBase mature

microRNAs (17):
- hsa-miR-1-3p
- hsa-miR-1271-3p
- hsa-miR-206
- hsa-miR-223-5p
- hsa-miR-297
- hsa-miR-455-5p
- hsa-miR-4709-5p
- hsa-miR-511-3p
- hsa-miR-550a-3-5p
- hsa-miR-550a-5p
- hsa-miR-550b-2-5p
- hsa-miR-567
- hsa-miR-613
- hsa-miR-6778-3p
- hsa-miR-6791-3p
- hsa-miR-6829-3p
- hsa-miR-6836-3p

microRNA set: NT5C1B-RDH14
